Organism: Homo sapiens
Source: Enrichr library ARCHS4 Kinases Coexp
Set type: genes whose expression correlates most with the named gene across public RNA-seq samples
Resource: http://amp.pharm.mssm.edu/archs4

Genes (299):
AC017080.1, ACSBG2, ACTL7A, ADAM22, ADCY1, AK5, AL162151.3, AL356053.1, AL596220.1, ALMS1, ANK2, ANKRD12, ANKRD30BP3, APC, APLP1, ARHGDIG, ARNT2, ARPP19, ASTN1, ATP1A3, ATP2B2, ATP2B3, ATP6V1G2, B4GAT1, BEX2,
BMERB1, BOD1L2, BPIFA3, BSN, BTBD8, C10orf62, C11orf87, C16orf82, C3orf22, CABYR, CADM2, CALM1, CAMK2A, CAMSAP2, CAPZA3, CCDC136, CCDC196, CCDC54, CCDC7, CCDC91, CDK5R1, CEND1, CH507-42P11.2, CHD5, CHN1,
CHRM1, CIMAP1D, CLCN4, CLIP3, CLVS2, CNTN1, CPEB3, CRISP2, CSRNP3, CSTL1, CTA-242H14.1, CTC-448F2.3, CTD-2666L21.3, CTNNA2, DCLK1, DIRAS2, DLG2, DLGAP1, DNAJC6, DNM1, DNM3, DOCK3, DOK6, DPYSL2, EID1,
ENO2, ERCC6L2, FAIM2, FAM135B, FAM153A, FAM153B, FAM186A, FAM238B, FAM89A, FRMPD4, FRRS1L, FSCB, FUNDC2P2, FUT9, FXYD6, GABRA1, GABRA4, GABRG2, GARIN3, GARIN6, GIGYF2, GNAO1, GNG2, GOLGA6D, GOLGA6L2,
GOLGA6L22, GOLGA8T, GRIA2, GRIA3, GRIN2A, GRIN2B, GRM5, H1-7, HABP4, HMGN1P10, HNRNPH3, HOMER2P1, HPCA, HPCAL4, HSPA4L, HTR5A, IDS, IQCF4P, JPH4, KCNA1, KCNA2, KCNA4, KCNC2, KCNJ9, KIAA0513,
KIAA1549L, KIDINS220, KIF1A, KIF1B, KIF21B, KIF3A, KIF3C, KIF5A, KLC1, KLHL10, LELP1, LONRF2, LRTM3, MAB21L1, MAP1A, MAP2, MAPK10, MAPK8IP2, MAPT, MS4A14, MTURN, MYO5A, MYT1L, NAP1L3, NAP1L5,
NAPB, NCAM1, NDFIP1, NDRG4, NMNAT2, NPM1P29, NRCAM, NRXN2, NSG2, NSUN4, NT5C1B, ODF1, OLFM1, OPCML, OR7E156P, PAFAH1B1, PCDH11X, PCLO, PGK2, PGM2L1, PHF24, PHF7, PJA2, PNMA2, POLR2J4,
PPFIA2, PPIG, PPP1R2C, PPP1R9A, PPP2R2B, PPP2R2C, PREPL, PRKCE, PRKCZ, PRM1, PRM2, PRNT, PROCA1, PRR30, PSD3, RAB3A, RAB3IP, RAB6B, RASGRF1, RBFOX1, REEP1, RGS22, RIMS1, RNASE11, RNF148,
RP11-108B14.4, RP11-156G14.6, RP11-203I16.7, RP11-214N15.5, RP11-218F4.2, RP11-249L12.1, RP11-269M20.1, RP11-360D2.1, RP11-373E16.1, RP11-486O13.5, RP11-578F21.4, RP11-606M12.1, RP3-403A15.5, RP4-631H13.6, RP5-860F19.8, RPH3A, RPL12P13, RPL23AP12, RPL23AP14, RPL23AP93, RPL23AP94, RPL36AP15, RPL7AP33, RPSAP61, RTN1,
RTN3, RUFY3, RUNDC3A, SCD5, SCN2A, SCN3B, SCN8A, SEPTIN3, SERINC1, SH3GL2, SHC3, SLC10A5, SLC12A5, SLC17A7, SLC24A2, SLC4A10, SLC6A17, SLC8A2, SMCP, SMKR1, SNAP25, SNAP91, SPANXN2, SPATA3, SPATA32,
SPEM2, SPTBN4, SPZ1, STXBP1, SULT4A1, SV2A, SV2B, SYN1, SYN2, SYNGR1, SYNJ1, SYP, SYT1, SYT11, SYT13, SYT16, TBATA, TCP11, TEX38, TEX44, TEX56P, TMCO5A, TMCO5B, TMEM35A, TMEM59L,
TMOD2, TNP1, TPD52L3, TPPP2, TRIM2, TSPAN7, TSSK1B, TSSK2, TSSK6, TTBK2, TUBB4A, TULP4, TXNDC2, UBE2U, UBL4B, UBQLN3, UBQLNL, UNC13A, VAMP2, VN1R32P, VSNL1, WASF1, ZDHHC19, ZNF365

Set: SRPK2 human kinase ARCHS4 coexpression
